Phenotype: inviable after spore germination, multiple cell divisions, elongated cell
Species: Schizosaccharomyces pombe
Database: PomBase single-locus phenotype annotations
Description: A phenotype in which a spore germinates to produce a cell that is elongated, and undergoes two or more rounds of cell division and then dies.
Identifier: FYPO:0002262
Synonyms: inviable following spore germination, multiple cell divisions, elongated cell; inviable germinated spore, multiple cell divisions, elongated cell; lethal after spore germination, multiple cell divisions, elongated cell
Parent terms: is a inviable elongated vegetative cell; is a inviable after spore germination, multiple cell divisions, abnormal morphology
Child terms with annotated genes: inviable after spore germination, multiple cell divisions, branched, elongated cell (13); inviable after spore germination, multiple cell divisions, elongated tapered cell (4); inviable after spore germination, multiple cell divisions, cell cycle arrest in mitotic interphase, elongated cells (88); inviable after spore germination, multiple cell divisions, elongated multinucleate cell with abnormal septum morphology (1); inviable after spore germination, multiple cell divisions, small cell with abnormal septum morphology (1); inviable after spore germination, multiple cell divisions, swollen, elongated cell (1)

Genes whose perturbation gives this phenotype (22):
- nse3 (Smc5-6 complex non-SMC MAGE family subunit Nse3): nse3delta (deletion, microscopy) PMID:15331764
- res1 (MBF transcription factor complex subunit Res1): res1delta (deletion, microscopy) PMID:1464317
- apc13 (anaphase-promoting complex TPR lobe accessory factor Apc13): apc13delta (deletion, microscopy) PMID:15060174
- teb1 (Myb family telomere binding protein): teb1delta (deletion, microscopy) PMID:23314747
- pfh1 (DNA repair and recombination protein): pfh1delta (deletion, microscopy) PMID:12058079; pfh1delta (deletion, microscopy) PMID:12409464
- nup97 (nuclear pore complex component nup97): nup97delta (deletion, microscopy) PMID:17846589
- alp21 (tubulin-specific chaperone cofactor E): alp21delta (deletion, microscopy) PMID:10341216
- rfc1 (DNA replication factor C complex subunit Rfc1): rfc1::ura4+ (disruption, Null, microscopy) PMID:11313455
- pot1 (shelterin complex subunit Pot1): pot1delta (deletion, microscopy) PMID:11349150
- cul1 (cullin 1): cul1delta (deletion, microscopy) PMID:9990507
- mcb1 (mini-chromosome maintenance complex-binding protein mcb1): mcb1delta (deletion, microscopy) PMID:21813639
- stn1 (telomere cap complex subunit Stn1): stn1delta (deletion, microscopy) PMID:17715303
- rpn11 (proteasome regulatory particle lid subunit RPN11): rpn11delta (deletion, cell growth assay) PMID:7769002
- spp1 (DNA primase catalytic subunit Spp1): spp1delta (deletion, microscopy) PMID:11160827
- snf21 (RSC-type complex ATPase Snf21): snf21delta (deletion, microscopy) PMID:19168987
- top3 (DNA topoisomerase III): top3delta (deletion, microscopy) PMID:10497270
- mcs2 (transcription factor TFIIH complex cyclin Mcs2): mcs2delta (deletion, microscopy) PMID:8467814
- hus5 (small ubiquitin-like modifier-conjugating enzyme Hus5): hus5delta (deletion, microscopy) PMID:7768995
- cdc17 (ATP-dependent DNA replication ligase Cdc17): cdc17-Ndelta390 (partial_amino_acid_deletion, Not assayed or wild type, cell growth assay) PMID:14752051; cdc17-Ndelta31 (partial_amino_acid_deletion, Not assayed or wild type, cell growth assay) PMID:14752051; cdc17-Ndelta65 (partial_amino_acid_deletion, Not assayed or wild type, cell growth assay) PMID:14752051; 2 more
- nse1 (Smc5-6 complex ubiquitin-protein ligase E3 subunit Nse1): nse1delta (deletion, microscopy) PMID:12966087
- cdc24 (DNA replication protein Cdc24): cdc24delta (deletion, microscopy) PMID:9891039
- ten1 (telomere cap complex subunit Ten1): ten1delta (deletion, microscopy) PMID:17715303

Further genes annotated to more specific terms (100):
- aco1 (aconitate hydratase)
- acr1 (RNA polymerase I upstream activation factor complex subunit Acr1)
- adf1 (cofilin)
- alp41 (GTP-binding protein involved in beta-tubulin folding Alp41)
- apc11 (anaphase-promoting complex ubiquitin -protein ligase E3 subunit Apc11)
- bot1 (mitochondrial ribosomal protein subunit S45)
- brf1 (transcription factor TFIIIB subunit Brf1)
- bur6 (negative cofactor 2 complex subunit Bur6)
- cbc1 (nuclear cap-binding complex large subunit)
- cbc2 (nuclear cap-binding complex large subunit)
- cdc1 (DNA-directed DNA polymerase delta subunit Cdc1)
- cdc13 (G2/M B-type cyclin Cdc13)
- cdc2 (cyclin-dependent protein kinase Cdk1/Cdc2)
- clr6 (class 1 histone deacetylase Clr6)
- cul4 (CLRC complex subunit, cullin 4)
- cwf15 (protein Cwf15)
- cwf20 (protein Cwf20)
- cwf7 (Prp19 complex subunit Cwf7)
- dcp1 (mRNA-decapping complex regulatory subunit Dcp1)
- dcp2 (mRNA-decapping complex catalytic subunit Dcp2)
- dfp1 (Hsk1-Dfp1 kinase complex regulatory subunit Dfp1)
- dip2 (U3 snoRNA associated protein Dip2)
- fyu1 (UTP-glucose-1-phosphate uridylyltransferase)
- gar1 (H/ACA snoRNP pseudouridylase subunit Gar1)
- jmj3 (Lid2 complex histone demethylase H3-K36 subunit Jmj3)
- kms2 (protein Kms2)
- lsm2 (U6 snRNP-associated core protein)
- lsm3 (U6 snRNP-associated protein Lsm3)
- mcm3 (MCM DNA helicase complex subunit Mcm3)
- mcm5 (MCM DNA helicase complex subunit Mcm5)
- mcm7 (DNA replication licensing factor Mcm7)
- mse1 (glutamyl--tRNA (Glu) ligase Mse1)
- msl1 (U2 snRNP-associated protein Msl1)
- mtf1 (RNA polymerase-specificity factor Mtf1)
- mtr10 (karyopherin Mtr10)
- mug174 (coilin Mug174)
- myo2 (myosin II heavy chain myo2)
- mzt1 (putative mitotic spindle organizing protein Mzt1)
- naa25 (NatB N-acetyltransferase complex regulatory subunit Naa25)
- ncb2 (transcription corepressor)
- ned8 (ubiquitin-like protein modifier for cullin Ned8)
- nob1 (ribosome biogenesis protein Nob1)
- nop14 (U3 snoRNP protein Nop14)
- nop9 (RNA-binding protein Nop9)
- npl4 (ubiquitin ligase complex subunit Npl4)
- nse4 (non-structural maintenance of chromosome element 4)
- nuc2 (anaphase-promoting complex TPR lobe subcomplex subunit Apc3)
- nup186 (nucleoporin Nup186)
- nup211 (nucleoporin nup211)
- nup44 (FG-nucleoporin Nup44)
- orc2 (origin recognition complex subunit Orc2)
- pac1 (double-strand-specific ribonuclease Pac1)
- pcm1 (mRNA 5'-cap (guanine-N7-)-methyltransferase Pcm1)
- pdc101 (pyruvate decarboxylase)
- pmh1 (transcription factor TFIIK complex ubiquitin-protein ligase E3 subunit, Pmh1)
- pop100 (Rnase P/MRP subunit)
- prh1 (ATP-dependent RNA helicase Prh1)
- pro3 (delta-1-pyrroline-5-carboxylate reductase)
- prp18 (U5 snRNP-associated protein Prp18)
- prp24 (RNA-binding protein Prp24)
- prp38 (U4/U5/U6 small nuclear ribonucleoprotein complex subunit PRP38)
- prp43 (ATP-dependent RNA helicase Prp43)
- pst3 (SIN3 family co-repressor, Clr6 and Rpd3L histone deacetylase complex subunit Pst3)
- rbx1 (SCF ubiquitin ligase complex subunit Rbx1)
- rmi1 (RecQ mediated genome instability protein Rmi1)
- rmp1 (ribonuclease MRP complex subunit)
- rpb11 (DNA-directed RNA polymerase II core subunit Rpb11)
- rpl2302 (60S ribosomal protein L23)
- rpo41 (RNA polymerase Rpo41)
- rpp21 (RNase MRP subunit)
- rps1601 (40S ribosomal protein uS9)
- rps21 (40S ribosomal protein S21)
- rrn10 (RNA polymerase I upstream activation factor complex subunit Rrn10)
- rsc9 (RSC complex subunit Rsc9)
- rxt3 (Clr6 and Rpd3L histone deacetylase complex LCCL domain subunit Rxt3)
- sds3 (Clr6 and Rpd3L histone deacetylase complex subunit Sds3)
- sfc9 (transcription factor TFIIIC complex subunit Sfc9)
- sgp1 (sphingosine-1-phosphate phosphatase)
- shq1 (box H/ACA snoRNP assembly protein Shq1)
- skb15 (p21-activated protein kinase inhibitor Skb15)
- slx8 (SUMO-targeted ubiquitin-protein ligase E3 Slx8)
- SPOM_SPAC3H5.11 (NAD/NADH kinase)
- srp2 (guard protein for 5'-capping of pre-mRNAs Srp2/Npl3)
- ssl1 (transcription factor TFIIH complex subunit Ssl1)
- ssn6 (transcriptional corepressor Ssn6)
- tbc1 (tubulin specific chaperone cofactor C Tbc1)
- tfb4 (transcription factor TFIIH complex subunit Tfb4)
- thi20 (phosphomethylpyrimidine kinase Thi20)
- tho2 (THO complex subunit Tho2)
- tif306 (translation initiation factor eIF3f)
- tif313 (translation initiation factor eIF3m)
- tmp1 (thymidylate kinase Tmp1)
- tpz1 (telomere-protecting protein)
- tra2 (phosphatidylinositol kinase-like protein Tra2)
- trs33 (TRAPP complex subunit Trs33)
- uba3 (NEDD8-activating enzyme uba3)
- uba5 (NEDD8-activating enzyme uba5)
- ubc12 (NEDD8-conjugating enzyme Ubc12)
- usp103 (U1 snRNP-associated protein Usp103)
- wdr74 (ribosome biogenesis protein wdr74)
